Organism: Homo sapiens
Source: ChEA3 tissue library, adipose
Content: genes co-expressed with the factor in samples of this tissue

Co-expressed genes (300):
MUSK, AC138744.2, RP11-452K12.6, NKX3-2, BARX1, TULP2, SLC10A1, AC067945.3, ACTG1P18, ENTPD7, PAPPA, KCNK1, ITPRIP, RP11-462D18.2, DKK1, NALCN, AC090283.3, GPR150, FUT5, CHCHD4P5, MELTF, KRT18P22, OR11M1P, NFASC, CRLF1,
SMIM43, RP11-727F15.14, FDPSP3, DEPTOR, ISL2, CRISPLD2, RP11-512N21.1, PTGES, PLSCR2, WEE1, IL33R, ART1, RP11-739N20.3, PDPN, CPZ, STC2, DPRXP1, DPPA5P4, TAFA2, RPL23AP93, RP11-181C21.4, ICAM4, RP11-342F17.1, TFAP2E, LAMA1,
SRRM3, RP11-64B16.2, FGF7, CIMAP1A, FABP2, H4C12, ELL2, PDE1A, CRYBA1, GGN, PAPPA2, RP3-431A14.4, KDM5B, ADRA2C, RP11-779O18.2, WIPI1, SLC12A8, SLC2A10, KLHL15, CLDN19, THBS2, RP11-9M16.3, PPP1R15A, SGK1, TUT7,
KCNE4, RIMBP3, RP11-494K3.2, TMEM59L, FCF1P5, RP11-430G17.1, GDF15, ZIC5, BICD1P1, FNDC7, A3GALT2, GPR78, PTGS1, PWWP3B, SKOR2, PANX2, ALOX15B, CTH, TNIK, DIRAS2, DNAJC1, TGIF1, CUL4B, ZNF516, RP11-397G5.2,
AP004290.1, GHSR, PRDX3P2, DYRK3, METTL15P1, CHST7, ADAMTS2, CHMP1B, RP11-344N10.4, LATS2, PGAM5P1, MED28P1, NFKBIZ, ACE2, CTD-2381F24.1, MTATP6P15, SLC38A2, POLG2, FBXO32, GADD45A, COLGALT2, AC017104.4, ANTXR1, SOX15, HSD11B1,
TTC23L, TXNRD1, TCEAL3, BRD7P4, CNMD, FER1L4, GABRA5, H1-9P, LPAR1, MTR, JUN, LAMA2, RP11-339B21.8, GATA6, MTND6P18, GRIK2, B3GNT9, ANO7, MMP2, AKR7A2P1, FRG2B, RP11-301G23.1, PCDHGA4, RPL5P7, AC006355.3,
RPS16P5, RP11-384A12.1, ADM, PRKCG, TNS4, MAN2A1, PCDHGB4, JMJD6, LEKR1, QSOX1, MFGE8, PPM1K, HES1, CASTOR2, PTK7, SLC17A5, GPRC5A, CLEC11A, FAM3C2P, SHC3, TMEM39A, MYO1E, FAT4, POPDC3, ABC14-864958H18.2,
ADAMTS1, SPTY2D1, MTCO3P15, MORF4L2, AC007041.2, LAYN, CCNJP2, DDI1, EID3, GJB7, CFL1P3, P4HA3, PLEKHG7, SMYD3, COMP, CCL11, OR10J1, HSPD1P11, CYP1B1, RND3, RPL23AP50, POLR3D, MTHFD1L, CLIP2, DSE,
RP1-72E17.2, MMP14, CCBE1, RUNX2, PAPSS2, PLK2, NAV2, ELK1, ZMAT3, C9, KRTAP7-1, USP35, B3GNT4, OR10J4, TGIF2P1, USP53, CBX4, PHYHIP, CXCL2, IGF1R, URB1, C1R, PCDHGB5, PTPRN, POFUT4,
P4HA2, PCDHA6, CCR7, KRT8P19, ATP5PBP1, BASP1, RP11-1167A19.6, TRAM2, VKORC1, PAMR1, CH507-42P11.8, ROR2, GCNT1, CCDC74A, RP13-39P12.2, FHIP1A, LIMS3, MARK2P8, THBS1, EGR3, TVP23CP1, HLX, LRP4, ZDHHC7, FBLN2,
RP11-57K17.1, SCARF2, BANF1P1, S1PR2, KCNJ12, CDHR5, FTH1P1, SLC4A7, SMCO3, DNAJC6, MFSD2A, DUSP5, CTD-2525I3.8, ART4, CERCAM, NR4A1, P3H4, AC009014.3, NTNG2, CCK, PTCHD4, SLC19A2, GLIS3, SPAG4, KIAA0513,
RP11-142L1.3, HOMER1, VASN, UGDH, GRIN3B, SUGCT, LAMP2, MEDAG, PLPP4, IER5L, LCA5, SLC22A17, RPL7P19, IER2, ALDH18A1, CCDC71L, GLG1, ATP8B2, AC012066.1, FEZ1, RP11-14I17.1, FOSB, SNX32, EIF4A3, LMAN1

Transcription factor: TCF21 (transcription factor 21)
